Abnormal Tongue Morphology MP:0000762
Mus musculus, Enrichr library MGI Mammalian Phenotype Level 4 2024

Set type: genes associated with a phenotype
Resource: http://www.informatics.jax.org/

Genes (27):
- Cacna1s (calcium channel, voltage-dependent, L type, alpha 1S subunit)
- Cilk1 (ciliogenesis associated kinase 1)
- Col7a1 (collagen, type VII, alpha 1)
- Ctnnb1 (catenin beta 1)
- Dsg3 (desmoglein 3)
- Edn1 (endothelin 1)
- Egfr (epidermal growth factor receptor)
- Fgf10 (fibroblast growth factor 10)
- Fgfr2 (fibroblast growth factor receptor 2)
- Fuz (fuzzy planar cell polarity protein)
- Galnt3 (polypeptide N-acetylgalactosaminyltransferase 3)
- Ift27 (intraflagellar transport 27)
- Impa1 (inositol (myo)-1(or 4)-monophosphatase 1)
- Krt13 (keratin 13)
- Krt4 (keratin 4)
- Large1 (LARGE xylosyl- and glucuronyltransferase 1)
- Lgr5 (leucine rich repeat containing G protein coupled receptor 5)
- Lmna (lamin A)
- Met (met proto-oncogene, receptor tyrosine kinase)
- Nf1 (neurofibromin 1)
- Prdm16 (PR domain containing 16)
- Sall3 (spalt like transcription factor 3)
- Sfn (stratifin)
- Sox2 (SRY (sex determining region Y)-box 2)
- Tmem107 (transmembrane protein 107)
- Trp53 (transformation related protein 53)
- Wnt10a (WNT family member 10A)
